Ku70:Ku80 complex
Bos taurus, Gene Ontology annotations

Heterodimeric protein complex composed of a 70 kDa and a 80 kDa subunit, binds DNA through a channel formed by the heterodimer. Functions in DNA double stranded break repair, chromosome maintenance, transcription regulation, V(D)J recombination, and activation of DNA-PK.

Identifier: GO:0043564
Synonyms: Ku70:Ku80 heterodimer
Parent terms: is a nuclear protein-containing complex
Aspect: cellular component
Evidence codes: IBA biological aspect of ancestor; IEA electronic annotation

Genes annotated directly (3):
- PAXX (PAXX non-homologous end joining factor): colocalizes with, IEA
- XRCC5 (X-ray repair cross complementing 5): part of, IEA
- XRCC6 (X-ray repair cross complementing 6): part of, IEA; IBA
